Organism: Homo sapiens
Source: miEAA, GO Annotations indirect mature

microRNAs (59):
hsa-miR-4433a-3p, hsa-miR-625-3p, hsa-miR-3184-5p, hsa-miR-3650, hsa-miR-4722-5p, hsa-miR-124-3p, hsa-miR-6834-5p, hsa-miR-665, hsa-miR-6738-5p, hsa-miR-1266-3p, hsa-miR-485-5p, hsa-miR-3689d, hsa-miR-3135a, hsa-miR-125a-3p, hsa-miR-940, hsa-miR-649, hsa-miR-214-3p, hsa-miR-3929, hsa-miR-670-3p, hsa-miR-127-3p, hsa-miR-383-3p, hsa-miR-140-3p, hsa-miR-6734-5p, hsa-let-7c-5p, hsa-miR-93-5p,
hsa-miR-4649-3p, hsa-miR-6802-5p, hsa-miR-3914, hsa-miR-7160-5p, hsa-miR-6865-5p, hsa-miR-5194, hsa-miR-30a-3p, hsa-miR-6851-5p, hsa-miR-873-5p, hsa-miR-6808-5p, hsa-miR-4302, hsa-miR-320c, hsa-miR-4326, hsa-miR-6733-3p, hsa-miR-9-5p, hsa-miR-4478, hsa-miR-4768-3p, hsa-miR-4695-5p, hsa-miR-3664-3p, hsa-miR-6893-5p, hsa-miR-423-5p, hsa-miR-1914-3p, hsa-miR-1827, hsa-miR-4790-3p, hsa-miR-7977,
hsa-miR-6815-5p, hsa-miR-1304-5p, hsa-miR-320a-3p, hsa-miR-1247-3p, hsa-miR-510-5p, hsa-miR-6799-5p, hsa-miR-6884-5p, hsa-miR-1226-5p, hsa-miR-512-5p

microRNA set: cellular response to fructose stimulus (GO:0071332)
